Cell type: common lymphoid progenitor (CLP), bonemarrow pelvis
Species: Homo sapiens
Database: Human Reference Atlas ASCT+B tables
Located in: Bone marrow
Organ: bonemarrow pelvis

Gene markers (6):
- UMODL1 (uromodulin like 1)
- CD200 (CD200 molecule)
- PRDX1 (peroxiredoxin 1)
- LAT2 (linker for activation of T cells family member 2)
- ADA (adenosine deaminase)
- CYGB (cytoglobin)

Protein markers (7):
CD14-, CD34+, CD16-, CD38+, CD56+, CD3-, CD127+
